HMG20A (high mobility group 20A)
Homo sapiens, ChEA3 tissue library, upper GI

Content: genes co-expressed with the factor in samples of this tissue

Co-expressed genes (300):
CTD-2182N23.1, RPS15AP40, SPCS2P1, FOLR1, RP11-14C10.2, SPATA32, PNMT, H2AC19, BX842568.4, RASGEF1A, IHH, SPDEF, RGS17P1, RP11-618P17.4, DNAJC2, CXorf49, CXorf49B, HMOX1, GSTA2, FAHD1, SLC68A2P, AFM, LAMTOR1, RBM8B, H2BC4,
RPL15P18, NMB, RP11-599B13.6, BFSP1, AC005086.1, AC091492.2, GDF15, HSPD1P6, SLC66A3, AC108059.1, RP11-667F9.1, NPFFR2, SAMD10, SIK3, RP11-560I19.2, RPL26P30, KLC3, CTD-2014B16.2, IGHV3-73, H2BC11, AL590762.6, RP11-73B8.1, TERF2, ABCC6P2, RAET1K,
C2orf69, ZNF671, ZNF256, ITGB2, TM4SF5, RPS3P6, BAHCC1, GALNT8, MCF2, RPS27P23, CDC50A, RP4-604A21.1, RFPL3S, MYPN, ARL5B, SCNN1G, PPP1R36, GUCY1B2, SLC7A9, SPINK1, ONECUT1, GSTA1, SSX2, AC093107.7, NR0B2,
LRMDA, CLDN19, ZNF341, DUSP9, CDNF, SLC12A1, HGD, FER1L5, HSP90AB2P, HSF4, ACTMAP, INTS6L, POU2AF3, SMIM24, LIPE, DCAF8L2, TMED5, MKRN2, SLC38A11, TFAP2B, AC022210.2, NUDT7, ZNF614, DENND2D, CDH10,
COX17, AHRR, PSMG2, LTK, NRAP, RP11-248J23.5, TMEM53, RPS7, SLC30A9, CTD-2090I13.3, RP11-234N17.1, RP11-407P2.1, H2AC6, SLC10A3, RP11-615I16.1, HNF4A, TOE1, GARIN5A, RP11-1029F8.1, KLF2P1, PIGBOS1, MRPL48, YWHAEP7, PINLYP, PABPC1P3,
CYSTM1, TCEA3, CCDC163, KDF1, ADPRM, PACRG, GLT8D1, PPP3CB, BTBD10P2, RP11-44F14.1, NCR1, C2orf72, QPCTL, ASL, TLNRD1, EBLN2, RP11-420A21.1, LUZP4P1, IMP4, SPTSSB, PLEKHA8, PPP1R2B, PLCL1, C10orf53, IMPG2,
C16orf89, KCNE3, ZNF136, MRO, ZNF45, PTGR2, RP11-382N13.1, GHDC, AC098824.6, ATRAID, PHLDA2, ALG10B, RP5-1187M17.10, NCKIPSD, HNF1A, RP11-159J3.1, CUL2, CYB561D2, PIGH, IPMK, ZNF551, SLC35D2, HCFC1R1, OR7E128P, TTLL11,
IL2RG, RHOT2, TMEM266, RPS2P44, IMMP2L, ZNF223, COQ7, DGCR6L, JADE1, TEKT3, H3P44, GRIK3, CYP21A2, TMEM87B, SEMA4G, IL17RC, ANXA10, CTD-2192J16.20, GPR135, OVGP1, BRWD3, AP1G2, MRPL28, RP11-1396O13.2, TIPE3,
WFDC3, LGALS2, OTOA, MKRN2OS, S100P, STIMATE, IMPA2, HSD11B1L, AKNA, ANGPTL3, ADORA2A, RAB3C, RP1-130L23.1, OSR2, ING1, ID4, CLUL1, LAMTOR2, DTX3, CCDC138, ELAVL1, RP11-461G12.2, PIWIL2, ZNF317, EVI5L,
NPIPA3, HSPE1P10, RAB5A, HIBADH, HPN, FMOD, COMMD7, WIPF2, KASH5, VSIG2, NOP10, EIF4EBP3, MANBAL, SLC30A3, LYPD6B, TPRN, CNOT10, AC008686.1, FGFR4, SLC35B2, KIAA0825, CDC50B, TMEM86B, AP000568.2, BMP2,
MYPOP, NSL1, DYM, RP1-302G2.5, GLB1, FOXA3, RPL21P119, REDIC1, SDF4, MZT2B, PLEKHH1, RP11-465N4.2, NMI, BCS1L, ARFIP2, FAM234A, ZNF354A, CTB-50L17.10, FTH1P8, NFXL1, MRM2, TRIM71, ZNF470, SOX6, NT5E,
LPAR5, MRPL33, ALKBH1, ETFRF1, HIGD1AP17, APLNR, HNMT, CYB5A, TMEM125, TOMM70, FBXW7, PTPRH, TEDC2, PRSS55, HNRNPLL, TMEM208, CCDC9B, MCRIP2, TOPORS, CRELD1, C1orf159, ZFX, IKBKG, LORICRIN, C21orf58
